# TRIP6 (thyroid hormone receptor interactor 6)

Organism: Homo sapiens
Source: TFLink, small-scale evidence

Targets (1):
- CDK6 (cyclin dependent kinase 6): inferred by curator [TRRUST]; PMID 24389100, 29087512
